Organism: Mus musculus
Source: miEAA, GO Annotations indirect mature

microRNAs (30):
mmu-miR-124-3p, mmu-miR-133a-3p, mmu-miR-139-5p, mmu-miR-15a-5p, mmu-miR-181a-5p, mmu-miR-18a-5p, mmu-miR-1912-3p, mmu-miR-1934-5p, mmu-miR-1a-3p, mmu-miR-29a-3p, mmu-miR-29b-3p, mmu-miR-3065-5p, mmu-miR-3074-1-3p, mmu-miR-3090-5p, mmu-miR-329-3p, mmu-miR-346-3p, mmu-miR-3470a, mmu-miR-3473d, mmu-miR-362-3p, mmu-miR-362-5p, mmu-miR-375-3p, mmu-miR-466i-3p, mmu-miR-484, mmu-miR-494-3p, mmu-miR-5135,
mmu-miR-532-3p, mmu-miR-669a-3-3p, mmu-miR-669a-3p, mmu-miR-669o-3p, mmu-miR-674-5p

microRNA set: regulation of nitric oxide biosynthetic process (GO:0045428)
